1-NAPHTHYLISOTHIOCYANATE
Homo sapiens, DGIdb

Targets (4):
- AHR (aryl hydrocarbon receptor): DTC
- AR (androgen receptor): DTC
- HSD17B10 (hydroxysteroid 17-beta dehydrogenase 10): DTC
- NFE2L2 (NFE2 like bZIP transcription factor 2): DTC
